NFE2L2 (NFE2 like bZIP transcription factor 2) (part 4 of 4)
Homo sapiens, TFLink, small- and large-scale evidence

Targets, continued:
ZNHIT1, ZNHIT2, ZNHIT3, ZNHIT6, ZNRD2, ZNRF1, ZNRF2, ZNRF3, ZP3, ZPR1, ZRANB2, ZRANB3, ZRSR2, ZSCAN10, ZSCAN12, ZSCAN16, ZSCAN2, ZSCAN20, ZSCAN21, ZSCAN22, ZSCAN25, ZSCAN26, ZSCAN29, ZSCAN30, ZSCAN31,
ZSCAN32, ZSCAN5A, ZSCAN9, ZSWIM1, ZSWIM3, ZSWIM4, ZSWIM6, ZSWIM7, ZSWIM8, ZSWIM9, ZUP1, ZW10, ZWILCH, ZWINT, ZXDB, ZXDC, ZYG11A, ZYG11B, ZYX, ZZEF1, ZZZ3
